Organism: Homo sapiens
Source: miEAA, GO Annotations indirect mature

microRNAs (1):
hsa-miR-124-3p

microRNA set: sulfide:quinone oxidoreductase activity (GO:0070224)
